Set: MP_INCREASED_PLASMA_CELL_NUMBER
Species: Mus musculus
Database: MSigDB 2026.2.Mm, Mammalian Phenotype Ontology
Description: greater number of terminally differentiated, post-mitotic, short-lived cells of the B cell lineage devoted to producing large amounts of immunoglobulin
Exact source: MP:0008097

Members (39):
Arpc1b, Cd209a, Cebpe, Cog6, Cttnbp2, Dph6, Efhd2, Esr1, Ets1, Fas, Fasl, Fbn1, Fen1, Icos, Ifih1, Igha, Ighg1, Ighm, Il10, Il2, Il2rb, Jak1, Lat, Lilrb4a, Lyn,
Madcam1, Pik3cd, Pld4, Prkdc, Ptpn6, Ptprc, Rasgrp1, Rassf5, Tank, Tlr7, Tnip1, Trex1, Was, Zc3h12a
